Organism: Homo sapiens
Source: miEAA, miRTarBase mature

microRNAs (13):
hsa-let-7b-5p, hsa-miR-126-5p, hsa-miR-186-5p, hsa-miR-214-5p, hsa-miR-320a-3p, hsa-miR-34a-5p, hsa-miR-5682, hsa-miR-585-5p, hsa-miR-615-3p, hsa-miR-6748-3p, hsa-miR-6890-3p, hsa-miR-7109-3p, hsa-miR-92b-3p

microRNA set: SMARCC2
